GO term: spindle pole body localization
Species: Aspergillus nidulans FGSC A4
Database: Gene Ontology annotations
Description: Any process in which a spindle pole body is transported to, or maintained in, a specific location. A spindle pole body is a type of microtubule organizing center found in fungal cells.
Identifier: GO:0070631
Synonyms: spindle pole body localisation
Parent terms: is a cellular localization; is a microtubule organizing center localization
Aspect: biological process
Evidence codes: IBA biological aspect of ancestor

Genes annotated directly (1):
- ANIA_04417 (protein ndc1): involved in, IBA
